Phenotype: embryonic/larval corpus cardiacum
Species: Drosophila melanogaster
Database: FlyBase phenotype annotations (phenotypic class, or the anatomical structure affected)
Description: Region of the larval ring gland closest to the brain that forms a U-shape around the floor of the aorta (Dai and Gilbert, 1991; de Velasco et al., 2004). It is connected to the brain by the nervi corporis cardiaci, which carry axons of secretory neurons that release neuropeptides in this location (Dirksen et al., 2008). It produces Adipokinetic hormone (Lee and Park, 2004) and sequesters insulin-like peptides released by insulin secreting cells of the pars intercerebralis (Ghosh et al., 2022). These two hormones are packaged into the same secretory vesicles (Ghosh et al., 2022).
Identifier: FBbt:00001726
Synonyms: larval corpus cardiacum
Parent terms: is a corpus cardiacum; part of gnathal segment; part of larval retrocerebral complex

Genes whose perturbation gives this phenotype (4):
- gl (glass): gl<2> PMID:17070515
- N (Notch): N<264-39> PMID:21901108
- E(spl)m8-HLH (Enhancer of split m8, helix-loop-helix): E(spl)m8-HLH<rv1> PMID:21901108
- Delta (delta): Delta<RF> (heat sensitive) PMID:21901108; Delta<unspecified> PMID:21901108
